Organism: Caenorhabditis elegans
Source: WormBase phenotype annotations

Genes whose perturbation gives this phenotype (3):
- mab-21 (Protein male abnormal 21): (allele) WB:WBVar00000583
- rax-5: (allele) WBPaper00027335
- rax-6: (allele) WBPaper00027335

Further genes annotated to more specific terms (5):
lsy-22, pal-1, unc-37, bar-1, mab-5

Phenotype: male tail sensory ray differentiation variant
Variations in the processes leading to the specialization of the finger-like sensory sensilla that project from the tail and embed in the male fan compared to control.
Identifier: WBPhenotype:0001240
Parent terms: is a male tail sensory ray development variant
Child terms with annotated genes: male posterior alae (5)
